Organism: Homo sapiens
Source: miEAA, miRTarBase mature

microRNAs (45):
- hsa-miR-100-5p
- hsa-miR-106a-5p
- hsa-miR-106b-5p
- hsa-miR-1178-5p
- hsa-miR-1182
- hsa-miR-1258
- hsa-miR-130b-3p
- hsa-miR-132-3p
- hsa-miR-141-3p
- hsa-miR-149-5p
- hsa-miR-17-5p
- hsa-miR-192-5p
- hsa-miR-20a-5p
- hsa-miR-20b-5p
- hsa-miR-21-5p
- hsa-miR-212-3p
- hsa-miR-215-5p
- hsa-miR-221-3p
- hsa-miR-23b-3p
- hsa-miR-26a-5p
- hsa-miR-26b-5p
- hsa-miR-3152-3p
- hsa-miR-335-5p
- hsa-miR-3614-5p
- hsa-miR-3909
- hsa-miR-4318
- hsa-miR-4325
- hsa-miR-450b-3p
- hsa-miR-4693-5p
- hsa-miR-494-3p
- hsa-miR-5089-5p
- hsa-miR-519a-3p
- hsa-miR-519b-3p
- hsa-miR-519c-3p
- hsa-miR-519d-3p
- hsa-miR-526b-3p
- hsa-miR-590-5p
- hsa-miR-6513-5p
- hsa-miR-6728-5p
- hsa-miR-675-5p
- hsa-miR-6852-3p
- hsa-miR-769-3p
- hsa-miR-892a
- hsa-miR-93-5p
- hsa-miR-99a-5p

microRNA set: RB1
